Organism: Mus musculus
Source: miEAA, miRTarBase mature

microRNAs (8):
mmu-miR-30e-5p, mmu-miR-340-5p, mmu-miR-3473c, mmu-miR-301b-3p, mmu-miR-7b-5p, mmu-miR-17-5p, mmu-miR-19b-3p, mmu-miR-1306-5p

microRNA set: Camk2n1
